# FAM170A (family with sequence similarity 170 member A)

Organism: Homo sapiens
Source: ChEA3 tissue library, heart
Content: genes co-expressed with the factor in samples of this tissue

Co-expressed genes (300):
VN1R64P, OR2T34, HDGFL1, KRT8P34, OR2T3, RP11-359P18.7, RP11-146F11.3, OR5M7P, OR10G9, MUCL1, GPR32, DBX1, SLC25A1P1, KRT83, AC009120.8, CYP4F22, RP11-209D20.2, GOLM2P1, SYCN, KRT8P21, FEN1P1, RP11-510M2.4, AC018442.1, DRC1, MARK2P17,
KRT8P37, FKBP1C, KRT8P13, WDR87, MCHR1, GPR88, KRT8P42, RP11-482L11.1, RPL23AP75, RP11-578F21.4, COL6A5, GLRA4, CALHM4, NMUR2, HSPA8P5, WNT4, MIA2, RP4-673D20.3, GP1BA, KRT8P50, TRPM8, FAM186B, RP11-713H12.2, AMER2, BSN,
OSM, ESPNL, ZNF239, RGSL1, RP11-334L9.1, TESK2, SLC7A4, BANK1, SH2D4B, ADAMTS7P3, OPRK1, NWD1, FAM227B, RBP5, ELMOD1, SPATA33, FPR2, CHRNB2, RPSAP52, TAGAP, HOXA11, PACC1, SLAMF6, ADAMTS17, SORCS2,
RTN4RL2, SLC6A20, TRPV3, RGL4, SEC14L4, TTLL11, SLC10A6, ABHD1, FOXD1, TTLL10, ZNF177, HTN1, C7orf25, CYP27C1, PTPN6, SLC13A3, NFKBID, TLCD3B, DHRS2, SNX20, F2, ZNF596, SLC14A2, CTNNA2, CCHCR1,
DPY19L2P3, DNALI1, LBX2, ZNF350, TMEM218, SLC35D4, GMEB2, STPG1, QTRT2, PTPRN2, PABPC5, SLC35E2A, STK31, PPP1R1B, ZNF112, GLB1L3, ZNF584, RPH3AL, ALOX5AP, KXD1, GRID2, SYK, LRAT, CUX2, APBA1,
SLC25A38, HOMER2, NECTIN3, MED19, WDFY4, NCR3LG1, RSKR, NACAD, FIGNL2, IDH3B, EPHB6, BIN2, EVC2, CEP128, NIF3L1, LRRC8C, SALL4P5, AGPAT3, THSD1, CYP4F29P, MRPS5, TRAPPC4, PRKCD, CHST14, OLA1P3,
STX11, SLC25A25, ZMIZ2, H4C1, WDR72, APLF, LEO1, KRT8P46, MLLT3, UVRAG, RIC3, MC1R, CFI, ZNF513, KLHL29, MAPK13, CLEC16A, TMEM200C, ZNF414, PANK2, KBTBD6, CPT1C, SPAG16, SLC11A2, EDC4,
PLPP2, OSBP2, RSAD2, HERC2P9, AC087499.5, DIP2A, INTS7, CYP17A1, NANOG, ERCC6, MOB2, RPGR, GTPBP1, PKD1P6, ELFN1, IFIT2, NFATC1, MYBL1, ALG1L1P, RNF19B, CDR2, FKBP1A, CACTIN, CSK, TARBP2,
TRAF4, WRNIP1, GTF2E2, NPTXR, GABBR2, KIF3C, DAPK3, WFDC1, CC2D2A, SNW1, PCGF1, LGI4, CRLF3, TBCK, STAG3L2, PLCB2, MTF1, ZBTB46, FAR2P1, CCDC82, RIOX2, RASEF, KEAP1, RP11-5P22.1, AFTPH,
SLC9A6, PPIAP25, SAMD9, EEF1E1, RGS2, ADGRF1, FHOD1, CARD14, ROCK1P1, STAB2, HCLS1, SCNM1, NUP42, ADGRA3, RAB3D, TRIM47, IKZF3, C5AR1, WRAP53, RAG2, PRDM5, SMAD7, MEN1, STAMBP, KAT7,
CAPN10, TAP2, REXO1L6P, SNX14, B4GALNT2, CYP3A5, GOLGA6L4, MYD88, ACSM2B, ACSM2A, ZNF639, NAB2, NUP54, ADH1A, PXK, MGST1, PRSS3, SEMA7A, SLC9A8, C15orf61, AGBL4, ZDHHC18, DTNA, SCARA3, XAF1,
RASSF2, RUBCN, ZNF671, IRX3, TTC6, TMUB1, MR1, SLC6A9, KATNBL1, OPN4, SCRN3, FAIM2, TRIM22, GCOM1, FAM184A, PTPRC, DMWD, LAMC2, GOLGA6C, DNAJC1, PRSS22, DYNC2I1, DGKA, FEN1, METTL22
